microRNA set: GO0005797 golgi medial cisterna
Species: Homo sapiens
Database: miEAA, miRWalk GO mature

microRNAs (20):
hsa-let-7a-5p, hsa-let-7c-5p, hsa-miR-10a-5p, hsa-miR-1296-5p, hsa-miR-142-3p, hsa-miR-155-5p, hsa-miR-15a-5p, hsa-miR-16-5p, hsa-miR-192-5p, hsa-miR-193b-3p, hsa-miR-197-3p, hsa-miR-21-5p, hsa-miR-215-5p, hsa-miR-24-3p, hsa-miR-26a-5p, hsa-miR-26b-5p, hsa-miR-320a-3p, hsa-miR-335-5p, hsa-miR-34a-5p, hsa-miR-877-5p
